Gene list: PMC8120022-CTM2-11-e420-s006.xlsx-Sheet1-Table S1 786 Altered Genes Involved In Cancer-Related Pathway In TMPRSS2 ERG Fusion-Positive Prostate Cancer Genes Involed In Multiple Pathways Are Duplicated ERG
Species: Homo sapiens
Database: Enrichr library Rummagene transcription factors
Study: PMC8120022
Set type: gene sets mined from supplementary tables of open-access papers
Resource: https://rummagene.com/

Genes (547):
BMP7, FOXO3, TFAP2A, POM121B, NCSTN, SENP1, HDAC4, CAMKK2, CDC25A, HNRNPK, NUP210, H4C14, HNRNPH2, PERP, SNRNP40, DNMT3A, SUPT5H, ROR1, CNOT8, AQR, EIF4A1, HNRNPUL1, GSK3B, ERCC6, CBLC,
ZNF354C, SUZ12, H4C4, NEDD8, ZNF562, HDAC7, PUS1, PTCRA, APPL1, CDK13, NR2F6, TTC5, CYTH3, ELAC2, DDX1, CSTF2T, NOC4L, CPSF7, PIK3C2A, ATM, BRD1, ZNF597, PCBP2, TAF9B, STXBP4,
RPP30, PSMA4, LSM1, ADAM17, PFN1, UBTF, SNAPC3, ERCC3, SLU7, ZNF670, BMPR2, PRELID1, ARRB2, BCL9, PAIP1, CNOT6, SIN3A, WDR33, MAML1, ZNF506, MAP3K7, CDK6, TFAP2C, KDM1A, MYO6,
PSMB5, CCND1, CTU1, PRKAG1, RPS6KA6, LTBP1, ANXA1, PIAS3, TAF8, ESRRA, SNRNP25, MAP2K4, HDAC6, IGF1R, ZNF493, ZNF722, PATZ1, BAMBI, PELP1, ZNF665, SF3B5, PDE9A, NR1D2, H4C11, ZNF318,
RARS2, UBB, POLR2B, ROCK1, RPS6KB2, DLL1, MAPK10, DNA2, MTA2, SMAD5, ZFP30, MED12, MKNK1, MAP3K4, NARS2, HDAC1, HES6, CARS1, ZNF385A, SF3B1, ADARB1, TET2, TRIM33, TCF7L2, MED14,
ZC3H11A, GAB1, RAD9A, APH1B, FAF1, ZNF750, ZNF606, ZNF347, ARID4B, APOE, TSC2, GEMIN6, FADD, PSMB6, INHBB, RHEB, ZNF839, XRCC5, ZNF160, DCP2, ZNF726, ZNF600, CDK12, LCK, SMURF1,
MED23, FZD8, OCLN, ZNF124, PIP4K2A, ZC3H11B, GATAD2B, STUB1, ZNF18, ALK, SNRNP200, TMF1, INPP4A, LIMK2, H4C12, ZNF878, FARS2, ZNF771, TNRC6A, NCOR2, MSH2, RABGGTB, FKBP4, SFRP1, LRP1,
GTF2B, CTDSP2, PIP4P1, ZNF718, FAS, PDCD7, VAMP2, USP9X, COX4I1, CPSF4, PHAX, ZNF679, ACVR2B, ELK1, COX6C, TOP1, CCNT1, SAP130, CSNK1E, TAF1L, ATF2, SKIC8, TSEN54, SURF1, RAB11A,
RORB, SCO1, TDRD1, SCO2, HARS1, PPP2R1B, PSMC1, IWS1, MAPK13, CTNNA1, PRKAG2, NONO, GTF2E1, CREB1, SPDEF, TRIAP1, PAK6, GTF3C2, MED31, SNAPC2, KIF5B, CDH1, MAP3K2, RORC, RFC4,
HSPB1, MAPK8, DVL2, BAZ2A, DDX46, TRPC1, PTPN9, COX8A, TTF1, GDF11, PTPN6, ZNF791, NR2C2, NCOA1, TXNIP, GTF3C3, F3, ZNF90, SNAPC1, MAP2K3, ERN1, KRR1, PCBP1, ARNT, HEYL,
RPS6KA3, PRDX1, MAP3K5, BRF1, PCF11, PXN, ZNF708, DDX6, ZNF709, TDRKH, ZNF786, TLE3, KCTD15, CREBBP, H4C15, SMAD2, NUP133, ITGB1, FZD5, SUV39H1, CCNT2, HEATR1, H2AJ, TMEM219, MEAF6,
PPARA, TLE1, TDRD6, RPS6KB1, MTF2, EDC3, HSP90AA4P, ZNF12, SYMPK, CSNK2A3, NCOA4, PSEN2, BMF, DHX9, INTS5, FIP1L1, H4C9, TBL3, ZNF728, MAPK6, ADAM10, KDM5B, RASSF1, CTR9, MAP4K3,
ID2, DAPK3, RBAK, PMAIP1, ZNF880, H4C8, TPTEP2-CSNK1E, EP300, MAP3K8, H4C3, RAN, H4C5, PRPF38A, ANP32A, TNRC6B, POM121C, MBD3, ZFP14, NSD1, CTU2, NUDT21, SOS2, ZKSCAN1, FBXO11, TFDP1,
SVIL, RNF111, CASC3, DDX52, ZNF117, NR2F1, PLCG1, TRMT61A, BMP2, HRAS, HNF4G, HNRNPR, EHD1, TP53RK, PKN1, EAF2, CASP7, ABL1, CWC22, H4C1, LSM10, NDRG1, COX6A1, MAML3, DTX2,
H4C13, METTL14, POLR3C, ZNF746, MAPT, ZNF710, POLR1C, PPIL1, NBL1, SAP30BP, CD2BP2, EMG1, ZNF704, PRKD1, STXBP1, RANBP2, ZNF136, SP1, MED25, PPP1R13L, SNUPN, NFIC, CEBPA, PRPF19, ZNF419,
TP53INP1, MYH9, MLLT3, TACO1, MED17, ATAD2, NUP160, FZD4, POLR2G, COX5B, ZNF664, HIP1, CNOT12, ZNF490, ZNF551, H4C2, BAZ1B, INHBE, HSP90AA1, ANP32CP, ADAT3, ARF6, ETS1, CRCP, MYO1C,
TSLIG3B, THOC2, PRKCZ, UBC, GRB2, HNRNPU, CHRD, CSNK1G1, SEC61A1, PPARD, BDP1, POP7, JARID2, POLR2E, DCP1A, TAF4B, USP7, ZNF641, HDAC2, WDR36, CTNND1, EIF4A3, ZNF716, SESN2, POLR1E,
ZNF773, PIK3R3, ARHGEF4, WDR77, INPP4B, BBC3, RBBP4, TFDP3, ST3GAL6, METTL1, H4C16, ZNF486, WRN, RPS20, NFIB, PNRC1, PATL1, ERG, E4F1, TRIT1, RAP1BL, PARP1, PSMD5, TEAD1, ZNF354A,
AKT1, CIRSR, FARSA, PSMA2, LRP6, CSNK2A1, TAF1, MAP4K5, WWTR1, GEMIN7, CHEK1, SMARCE1, SMAD3, TMPRSS2, LSM4, RPRD2, AURKB, ZNF735, FRAT1, ZNF561, GSPT2, RBBP7, CNOT2, HSPD1, CDC40,
SRPRB, HUWE1, H4C6, MAP3K1, CSNK1G3, SMG1, ZNF266, ITCH, CFL1, RABGGTA, RHOJ, CTDSP1, ZNF689, POP4, POM121, ZNF595, TPR, BUB1B-PAK6, ACVR1B, ERBB2, PTPRJ, MAPK4, SMARCA5, RTF1, IMP3,
MICOS10-NBL1, TEK, ARRB1, FRS2, PI4K2A, WT1, SMAD9, PPP1CA, PIN1, PSMC3IP, ZNF740, PLD6, RAP1B, CDKN1A, TET3, GYG1, PFKM, ACVR1, GYS1, LSM3, KRABD5, HES1, POP5, ZNF732, SLC2A1,
POLR3K, EIF2B3, TDG, NR2C1, PSMB2, HNRNPA0, SF3A1, GTF3A, SLC25A4, H2AZ1, PRR5, ICAM1, EPN1, INTS6, ELL2, CASP2, ZNF143, ITGB3, RING1, CDC37, LRP5, MOV10L1
